GO term: regulation of protein phosphorylation
Species: Escherichia coli K-12
Database: Gene Ontology annotations
Description: Any process that modulates the frequency, rate or extent of addition of phosphate groups into an amino acid in a protein.
Identifier: GO:0001932
Synonyms: regulation of protein amino acid phosphorylation
Parent terms: is a regulation of protein modification process; is a regulation of phosphorylation
Regulates: regulates protein phosphorylation
Aspect: biological process
Evidence codes: IDA direct assay

Genes annotated directly (1):
- qseG (outer membrane lipoprotein QseG): acts upstream of or within, IDA PMID:30040820
